Organism: Homo sapiens
Source: Enrichr library Rummagene transcription factors
Set type: gene sets mined from supplementary tables of open-access papers
Resource: https://rummagene.com/

Genes (12):
- C3 (complement C3)
- CENPV (centromere protein V)
- CXCL1 (C-X-C motif chemokine ligand 1)
- CXCL2 (C-X-C motif chemokine ligand 2)
- CXCL3 (C-X-C motif chemokine ligand 3)
- DSCAM (DS cell adhesion molecule)
- MMP7 (matrix metallopeptidase 7)
- OPCML (opioid binding protein/cell adhesion molecule like)
- RIT2 (Ras like without CAAX 2)
- S100A4 (S100 calcium binding protein A4)
- S100A8 (S100 calcium binding protein A8)
- SRPX2 (sushi repeat containing protein X-linked 2)

Set: PMC9627366-CNS-28-2104-s008.docx-0-HES5 HES5
Study: PMC9627366
